Toll binding
Homo sapiens, Gene Ontology annotations

Binding to a Toll protein, a transmembrane receptor.

Identifier: GO:0005121
Synonyms: Tl binding; Toll receptor binding
Parent terms: is a signaling receptor binding
Aspect: molecular function
Evidence codes: IEA electronic annotation

Genes annotated directly (1):
- MYD88 (MYD88 innate immune signal transduction adaptor): enables, IEA
